Organism: Rattus norvegicus
Source: Gene Ontology annotations
Aspect: biological process
Evidence codes: IEA electronic annotation; ISO sequence orthology

Genes annotated directly (1):
- Ace2 (angiotensin converting enzyme 2): involved in, IEA; ISO

GO term: entry receptor-mediated virion attachment to host cell
The process by which a virion attaches to a host cell by binding to a receptor on the host cell surface that mediates/triggers viral entry by endocytosis/pinocytosis or by inducing fusion/penetration.
Identifier: GO:0098670
Synonyms: viral attachment to host entry receptor
Parent terms: is a receptor-mediated virion attachment to host cell
